Organism: Danio rerio
Source: Gene Ontology annotations
Aspect: biological process
Evidence codes: IBA biological aspect of ancestor

Genes annotated directly: involved in, IBA (14):
- gabrd (gamma-aminobutyric acid type A receptor subunit delta)
- gabrb2a (gamma-aminobutyric acid type A receptor subunit beta2a)
- gabra6b (gamma-aminobutyric acid type A receptor subunit alpha6b)
- gabrb4 (gamma-aminobutyric acid type A receptor subunit beta4)
- gabrb3 (gamma-aminobutyric acid type A receptor subunit beta3)
- gabra5 (gamma-aminobutyric acid type A receptor subunit alpha5)
- gabra2a (gamma-aminobutyric acid type A receptor subunit alpha2a)
- gabra6a (gamma-aminobutyric acid type A receptor subunit alpha6a)
- gabrb1 (gamma-aminobutyric acid type A receptor subunit beta1)
- gabra1 (gamma-aminobutyric acid type A receptor subunit alpha1)
- gabrr2a (gamma-aminobutyric acid type A receptor subunit rho2a)
- gabrr3b
- gabrg1 (gamma-aminobutyric acid type A receptor subunit gamma1)
- gabrr1 (gamma-aminobutyric acid type A receptor subunit rho1)

GO term: synaptic transmission, GABAergic
The vesicular release of gamma-aminobutyric acid (GABA). from a presynapse, across a chemical synapse, the subsequent activation of GABA receptors at the postsynapse of a target cell (neuron, muscle, or secretory cell) and the effects of this activation on the postsynaptic membrane potential and ionic composition of the postsynaptic cytosol. This process encompasses both spontaneous and evoked release of neurotransmitter and all parts of synaptic vesicle exocytosis. Evoked transmission starts with the arrival of an action potential at the presynapse.
Identifier: GO:0051932
Synonyms: GABAergic synaptic transmission; synaptic transmission, GABA mediated; synaptic transmission, gamma-aminobutyric acid mediated; synaptic transmission, gamma-aminobutyric acid-ergic
Parent terms: is a chemical synaptic transmission
